# positive regulation of cholesterol storage (GO:0010886)

Organism: Homo sapiens
Source: miEAA, GO Annotations mature

microRNAs (1):
- hsa-miR-144-3p
